Organism: Homo sapiens
Source: Human Phenotype Ontology gene annotations

Genes with this phenotype in their diseases (4):
- COL1A1 (collagen type I alpha 1 chain): Dermatofibrosarcoma protuberans (ORPHA:31112, very frequent)
- FOXC2 (forkhead box C2): Lymphedema-distichiasis syndrome (ORPHA:33001, occasional)
- MTAP (methylthioadenosine phosphorylase): diaphyseal medullary stenosis-bone malignancy syndrome (OMIM:112250)
- PDGFB (platelet derived growth factor subunit B): Dermatofibrosarcoma protuberans (ORPHA:31112, very frequent)

Phenotype: Fibrosarcoma
A fibroblastic sarcoma is a malignant tumor derived from fibrous connective tissue and characterized by immature proliferating fibroblasts or undifferentiated anaplastic spindle cells.
Identifier: HP:0100244
Parent terms: is a Soft tissue sarcoma
